Organism: Xenopus laevis
Source: Gene Ontology annotations
Aspect: molecular function
Evidence codes: IEA electronic annotation; ISS sequence or structural similarity

Genes annotated directly (1):
- parp1.L (poly(ADP-ribose) polymerase 1 L homeolog): enables, ISS; IEA

GO term: NAD+-protein-histidine ADP-ribosyltransferase activity
Catalysis of the reaction: L-histidyl-[protein] + NAD+ = H+ + Nt-(ADP-D-ribosyl)-L-histidyl-[protein] + nicotinamide.
Identifier: GO:0140815
Parent terms: is a NAD+-protein mono-ADP-ribosyltransferase activity
